Ici 118551
Homo sapiens, DSigDB

Evidence: PubChem bioassay activity

Targets (4):
- CYP1A2 (cytochrome P450 family 1 subfamily A member 2)
- CYP2D6 (cytochrome P450 family 2 subfamily D member 6 (gene/pseudogene)): Potency 15.8489 uM
- TSHR (thyroid stimulating hormone receptor): Potency 39.8107 uM
- TDP1 (tyrosyl-DNA phosphodiesterase 1): Potency 3.3498 uM; Potency 11.8856 uM
